# spine apparatus

Organism: Homo sapiens
Source: Gene Ontology annotations
Aspect: cellular component
Evidence codes: IBA biological aspect of ancestor; IEA electronic annotation

A specialization of the endomembrane system found in some classes of dendritic spines consisting of two or more closely apposed lamellae with interspersed electron dense material. The endomembrane component is continuous with the smooth endoplasmic reticulum.

Genes annotated directly (4):
- PPP1R9B (protein phosphatase 1 regulatory subunit 9B): is active in, IEA
- PPFIA1 (PPFI scaffold protein A1): is active in, IEA
- SYNPO (synaptopodin): is active in, IBA; IEA
- OPRD1 (opioid receptor delta 1): is active in, IEA

Identifier: GO:0097444
Parent terms: is a membrane-bounded organelle; part of endomembrane system; part of dendritic spine
